Gene list: YAPC
Species: Homo sapiens
Database: Harmonizome dataset Klijn et al., Nat. Biotechnol., 2015 Cell Line Gene Expression Profiles
Set type: cell line
Association: gene-cell line associations by differential expression of gene across cell lines
Measurement: gene expression by RNA-seq

High expression (745):
RER1, FAAP20, MMEL1, ARHGEF16, XPO5, PRXL2B, POLR1C, ABCC10, MAD2L1BP, YIPF3, MORN1, MRPS18A, PEX10, TTC12, SKI, POLH, PANK4, NUDT22, GTPBP2, LOC100129534, SRF, TNFRSF14, KLC4, WDR38, LIPT2,
PLCH2, DRC1, TJAP1, MED20, PRICKLE4, SAYSD1, TCF7L2, IFT74, LITATS1, OTUB1, IRF1, GSN, ERV3-1, CUL7, NFYC, BYSL, FRS3, MEAF6, SLC22A20P, EEF2KMT, PSMB10, FBXW4, CUL9, SMAD6, LRRC73,
ALG1, NFYC-AS1, ODAD1, CAAP1, TOMM6, PSME1, KLHL3, MEA1, ZDHHC16, SLC29A3, ABHD16A, EXO5, LRP5, DNAJC4, CNPY3, MVB12B, HIKESHI, CUEDC1, HPS6, CARINH, S100A4, MARK2, DNPH1, SCRN2, TAF8,
TUBGCP2, CDKN1C, INPP5A, OARD1, GSDMD, ZFPL1, CAPS, AGPAT2, LFNG, ERAP2, SLC15A2, DNAAF19, UBR2, AP1M2, SAT1, CTPS1, RAB37, DPP3, KCNJ5-AS1, FOXP4, HLA-H, C1orf159, MAML2, WFS1, TRIM8,
CMTM7, PCTP, STN1, GLO1, EXD3, PPCDC, SUMO3, PKM, TRERF1, IDUA, ZNF440, CCDC87, ACP6, ABCD4, ZNF488, NR2F6, SLC2A12, MIR4641, CCS, CDH26, FIBP, DNALI1, CTNNBIP1, AOPEP, BCL2L1,
IFI35, ARHGAP27, H2AX, CYB5R2, INF2, C6orf47, UNC13D, TRPT1, XRRA1, TBCC, FAM86C2P, IQCK, YIF1B, ORAI3, STS, JMJD7, NEK11, DRC12, ITM2C, CARD19, SLC12A7, AP1G2, PLP2, BORCS7, CAPN1,
RHBDD2, IFI27L2, CFP, PPP2R2D, PRMT2IP, ECH1, IFI27, GDE1, EHD1, LOC100287896, LOC100506499, HLA-J, TMED1, IFT70A, HEXD, TRIM21, TBXAS1, LY6E, MRPS10, ZC3H12A, UBE2L3, HMGN1, CAPN12, PSME2, CFAP45,
PRAG1, EVPL, TMC6, NADSYN1, ZNF653, GALR2, IFT38, AGRN, NFYA, RRP36, LRRC20, DYRK1B, PML, CCND3, PWWP2B, PLEKHG3, TMEM53, CHST15, PYROXD2, DNAJB12, COX8A, DOK1, LRRC8A, DHRSX, ZNF511,
ZDHHC24, GPR39, MYEOV, RNF31, FAM89B, ZNF117, MYL12A, PTTG1IP, POLR2I, PCDHGA2, DNAH17, SYTL1, RAB1B, LRRC56, LGALS9, OGFOD3, TSKU, ZDHHC12, CAPNS1, TECR, YDJC, PLEKHF1, SPINDOC, RSPH3, BBLN,
DNAH3, LCK, LSR, PLAA, EPHB4, CFL1, SLC35A2, PTPRU, PCDHGB1, ATG2A, SPRY1, PCDHGB2, PCDHGB7, PPP2R5D, ST14, SLC39A11, IFT70B, EGFL7, GALNT12, C19orf33, ELOF1, SULF2, ZACN, SEMA3A, ATF6B,
CDC42BPG, SH3GLB2, SLC37A2, LHPP, SORL1, MAP2K6, PCDHGA1, TMEM250, RNASEH2C, MTG1, PGLS, PLEKHB1, PCDHGA8, ARAP1, RNF224, RSPH4A, STAP2, PCDHGA11, ARHGEF19, PCDHGB3, PCDHGA3, S100A5, TMEM219, TCIRG1, GSTZ1,
CLDN4, DLG5, STYXL1, ZMYND10, NDUFS8, PCDHGA9, PCDHGA6, PCDHGA5, CP, FAU, NFKBIL1, TYSND1, DNAH7, SLC24A1, FANK1, TMEM63A, ENDOV, LINC00847, SPATS2L, PCDHGB6, PCDHGC4, PAK1, TRPV4, PCDHGA4, CEP89,
CDKN2D, SLC12A2, GSTP1, BUD13, CACFD1, PCBD2, PCDHGA10, LYPD1, AFAP1L2, LOC145783, PCDHGC5, GUCA1B, PCDHGA7, TP53I13, ENKUR, PCDHGB4, C3orf38, PDP1, SERPINF2, PPP1CA, PPIL6, MUC20, PCDHGA12, HLA-G, LOC100130547,
NT5C, SAC3D1, RBM4, EDF1, SLC44A2, TNS4, YIF1A, EHD4, CAPN5, SART1, PCNX3, PLEKHM1, SLC25A6, CYSRT1, PLLP, PARP14, CENPK, DNAH12, SPATA20, CLVS1, LRRC27, SUSD6, CDCA5, SLC34A3, TMEM135,
ARHGAP23, LAMTOR1, S100A6, CTDSP1, DYNC2I2, C1orf122, TOP6BL, RELA, SSNA1, EZR, RHBDF2, ZNHIT2, PCDHGB5, ZNF318, CFAP68, HCP5, RPH3AL, DNAL4, RSPH9, BCL2L2-PABPN1, RGL3, SCYL1, FER1L4, NT5C2, ANXA11,
BAD, IRF9, ZFYVE19, SIGIRR, CLIC1, LPAR2, UNC93B1, ACBD4, BID, CWC15, ACTN4, THYN1, VEGFA, NOXA1, ACP5, SHB, MAP3K11, MRPL49, PABPN1, BATF2, JRKL, SHARPIN, BBS1, NELFE, HLA-F,
CASP4, OSBPL3, SCARF1, DHX58, COQ4, GPRC5B, RBM7, ARMH3, GSDMB, MDK, ELOVL6, POLD4, PDK2, TXNIP, VPS51, ITGB2, TP53TG1, KAT5, LDLR, APOBEC3F, NDUFB7, PYM1, CORO1B, SLC27A1, NBDY,
TNFAIP2, SLC45A3, KRT7, TK1, RBM14-RBM4, MGAT1, ANKRD49, CANT1, AGBL2, LPCAT4, CDC42EP2, RCE1, CYBA, LDLRAD1, LTC4S, ABCA7, SEPTIN9, PARP10, PIGP, OCIAD2, ZDHHC4, OSCP1, GRK2, OLMALINC, ADAM8,
MUC4, RNF121, FUCA1, SERPINF1, VILL, ACSF2, PAK4, FLJ23867, TGFB3, GSTK1, JADE2, PCSK7, DELE1, CATSPER1, ATG4D, LOC100130987, ISCA2, RALY, GLRX5, PCDHGC3, LRP10, PPL, SYTL3, FAM86B3P, ACER3,
ZFYVE28, CHTF8, TTLL9, UBE2E3, ACSL5, PPFIBP2, PAF1, MED29, EFNA5, SLC37A4, CLCN4, GHDC, HNRNPF, TMEM129, NAGPA, SCAMP2, TRIM47, TRAK1, RASSF7, RAD9A, MOB2, GPATCH1, APLP2, NR1H3, TIMM29,
PYCARD, HOXB7, TSLIG3C, GAK, ETV4, CASP7, PYCARD-AS1, ZFP69, DGLUCY, ARAP1-AS2, PGM2L1, SUSD1, PRKCSH, FAAP24, SLCO3A1, TBCD, ANXA3, ZFTRAF1, VAMP5, OCEL1, SEC16B, TSPAN15, DAZAP2, SWSAP1, ALG9,
PTPN9, ARFGAP2, ODAD4, NUMA1, NAA40, MTHFS, GPSM3, NDUFB11, ATXN7L3, PRR29, ARAF, LASP1, ALG1L1P, BMF, FOXC1, SUFU, TNFRSF6B, MYL12B, PRICKLE3, MOSPD3, UBALD2, SDR39U1, PIPOX, B2M, RIPK4,
TM9SF1, ARL4C, SKP1, SEC11A, NKD2, NHERF2, ZNF33B, CETN2, MCRIP1, ARSD, ST20-MTHFS, SEMA4B, WBP2, ZFYVE21, MYO7A, CLNS1A, PBX2, PLSCR1, RNPEPL1, ETV7, LOC100132240, NDC80, ESRRA, IFT43, SRP14,
LRCH4, MRPL43, NUB1, PSMA3, NPAS2, SPINT1, PDCD5, GSTO2, POLD3, CCNJL, HOOK2, ANXA1, IER5L, UBE2Z, SIVA1, BAIAP2, FYRD1, IRF2, TBCB, VAV2, MIA-RAB4B, PERM1, DNAI7, LTBP2, NDUFA2,
DGCR2, RNF157-AS1, LOC100653137, ELFN2, ADAP1, ESRP1, SLC16A5, YIPF2, SPATA7, POLA2, POLL, CDH23, BAG6, RBM4B, CCDC88C, SNHG7, MANSC1, TMEM205, DENND6B, DCPS, ARL6IP4, PPIE, CSNK2B, FKBP2, GGN,
VPS35L, C14orf93, SKIC2, POP4, SLC75A1, ORAI1, EXOC7, DTX3L, CD99P1, MX1, GATD3, ARRDC1, GALNT10, ARHGAP26, RUNX1, ABHD11, MRPS12, URI1, CRIP1, NMI, ERG28, STIM1, NHERF1, SPG21, MRPL2,
CPT1A, ARFIP1, ADPRS, NICOL1, PIP4P1, UBTD1, RAB12, TMC4, CSTB, RFXANK, PAXX, ARF3, LRP11, SRD5A1, ABCC11, RIBC1, MEN1, OGFR, PLXNA1, ATP5MG, TPRN, FGFRL1, ZBTB42, RALGDS, CCDC127,
ADCK5, MGST2, VSIR, SIL1, METTL27, PLEKHN1, CFAP73, CFAP184, ISG15, BRMS1, ANKRD27, RABGAP1, RHPN1, NEK8, SH3BP1, SSH3, SLC67A1, ACADS, ACCS, FHAD1, SNX19, GATM, C10orf143, NFKBIB, ZNF608,
SHROOM2, ANKS6, CCDC120, KRT8, MRPL11, KLHL22, PCDH1, TJP2, VPS28, KRT19, LGALS3BP, ANAPC15, UVRAG, TOR4A, LMNA, MIR3198-2, BAIAP2L1, WDR13, MRFAP1L1, LIME1, ANGPT2, TOX4, PIERCE1, OTUB2, SLC37A1,
DRC10, MAPK15, SNX15, PSENEN, ZNF627, PPP6R3, SOX4, EML4, TMEM229B, KIFBP, MUS81, SDF2, HES1, EIF3K, GPANK1, PTPRE, KLHL25, SPIDR, EPS8L2, DNPEP

Low expression (823):
LRRC8D, LOC100506634, IRF7, SLC25A51, RBBP5, UQCC4, CLCN7, SNORD75, C9orf72, SNORA23, KCTD20, AP4B1-AS1, UBE2MP1, ANKRD13C, TMEM183BP, ZNF8, SNORD103B, AP4B1, ZC3H12B, MIR637, LOC644961, UBE2I, PRMT6, KLHL8, DDR2,
UNKL, SNORA51, FTH1P3, MIR4657, ZHX3, SNORD69, CD160, ZNF460, DNM1L, YWHAEP1, CRAMP1, SCARNA16, TXLNG, REL, CNTF, METAP1D, SEC61A2, XPOT, CIAO3, RPS10-NUDT3, ZRSR2, MIR3653, PACC1, CIMIP7, KCNJ13,
PRKAB2, SERBP1, NFX1, NOCT, SNORD125, KDM1B, ATG4C, ANKRD26, DNAJC21, FLJ45513, NANP, AKAP19, USP31, NUDT7, SNORD12C, NUDT3, TASOR2, EPRS1, DCLRE1B, NADK2, PET117, ANP32A-IT1, MBD1, ZNHIT6, DIPK1A,
COA7, RPP40, KHDRBS3, MIER1, CSNK2A3, DPH3P1, TATDN3, ABL2, SNORD44, SIKE1, DNAJB7, WDR24, LOC339666, ZNF749, ZYG11B, OXSR1, MSH4, SNORD19, SRR, WDR3, LDHAL6A, RPAP2, TCHP, DDI2, CLASP2,
RO60, WDR47, ZNF805, FAM186B, PSMD6-AS2, SNORD34, PFAS, ZNF337, ZNF778, KCNJ14, DSTYK, WDR7, MIR4517, ALOX12, GDAP2, LOC100130357, SNORD45B, RAB11FIP3, PAK1IP1, WNK1, DHX33, POMK, TXNL1, MIR616, CELF3,
TIMM17A, SLC3A1, UAP1, GCFC2, SLC5A4, LOC646214, LOC100506473, PREPL, PUS10, XYLB, ERCC4, SNORA73B, SSR1, MAP1LC3B2, DNAJA3, MIR1292, GNRH2, TDG, TMEM69, MMACHC, SLC7A6, SLC35D1, MIR922, UTP25, LOC100506458,
SMIM13, LOC732360, MTMR12, SNORD110, LOC90834, SNORA71B, SETD5, DR1, BRIX1, COL4A3, SPAG17, SEPSECS, LOC283788, SNORA67, LINC02878, SNORD57, MIR3176, GZF1, ZNF674-AS1, MCM8, GTF2H4, EEF1AKMT3, TAF13, POLR3K, SNORD10,
MED13L, ANKRD36B, RIMOC1, CCDC102B, SNORD76, SLC26A4, LOC646719, NBPF8, NPRL3, MCUR1, SCARNA27, STAB2, DECR2, LOC100507634, PHLPP2, SMG1, STXBP5L, BMP2K, ZNF575, LOC100287497, HTR2B, C17orf58, EIF2B3, MIR632, TBC1D22B,
GNG13, C19orf73, SLC35D4, MIR4712, SNORD103A, GPCPD1, MROH7-TTC4, OTUD3, UCHL5, TMPPE, RPL36A, ZSCAN9, ALG6, ANKRD36BP1, NBPF12, LCOR, EDEM3, ZNF286A, TRMT6, BMS1P20, PTGDR2, OCLM, IRGQ, TSLIG3A, GTF2E1,
FOXJ3, SNORD19B, SLC38A7, SNORD74, CCDC134, MATK, S100PBP, RAD54L2, AP4E1, ARNT, ZNF37A, RTCA-AS1, MYSM1, NGLY1, DIPK2A, TPMT, PPP5D1P, SNRPE, SNORD12, CYB5R1, NAA16, ATG4A, IRF2BP1, DPH6-DT, LOC731605,
GLRX2, MAGOHB, CCDC163, MTRF1L, NRDC, CA5BP1, HMBOX1, PIANP, TTC4, CA5B, TIMM44, SNORD78, SNORD26, TMED5, YARS1, ACADM, ZNF184, STRN, HHIPL2, POLR3F, PIGK, NUP155, SNORA71C, NAPB, AOC2,
NT5DC3, FAM76A, GPATCH11, NUP50-DT, ATP2B1-AS1, SCARNA12, EEF1E1-BLOC1S5, RPUSD1, NOL6, NPPA-AS1, MIR186, STUB1, BLTP3B, RLF, ASH1L-AS1, SNORD45A, DDHD2, NUMBL, METTL26, FAM8A1, ENTPD1-AS1, LOC100506562, RIOK1, PRKAA1, RPS10,
SFT2D2, NOL9, LOC654841, CAPN7, MIR573, UBR4, BABAM2-AS1, BMP6, NPC1L1, FOXD2-AS1, LOC100506544, GPHRA, MDM4, SNORD4A, MON1A, APRG1, MRPL28, ZFR, AXIN1, ZNF691, KDM5A, TSR1, LOC100652999, NIPBL, LRRFIP2,
MDS2, SMU1, TAF3, MIR3917, VPS13A-AS1, TSR3, LINC00662, HIVEP1, ZMYM6, AK2, ARIH2OS, TCEANC2, ZNF343, SUV39H2, RUBCN, ZNF70, GTF2H2C_2, ANKRD36C, MIR3658, WDR82, ELK4, FAM216A, GTF2H2, SNORA55, NCR3LG1,
RAD52, USP45, BLOC1S5-TXNDC5, ZKSCAN8, MAPK14, GHRL, ZKSCAN3, RPSA, MASTL, NBPF15, PHC1, USP24, PPT1, TTC33, TMEM170B, RAD18, NDUFAF7, FLVCR1-DT, RNF24, SCAI, THOC5, MIR4793, RPS28, TMEM81, RNF8,
TSEN2, TXNDC5, TIMM21, ZNF326, LOC100506730, ZCCHC4, SNORD56, KIF14, FERRY3, TMED6, PSMC1, LOC100652897, CACNB2, HELZ, ZNF23, SRRD, HIPK1, MBD2, CDKAL1, SNORA48, RANBP9, KTN1-AS1, CCDC117, SPEN-AS1, KLHL20,
PARD6G-AS1, MAN1A2, ANKRD13B, RABEP1, SLC25A33, LOC407835, OGFOD1, ZNF225, SNORA66, POLR1E, ZNF324B, LMBRD2, MARCHF1, RPP14, DHODH, ZRANB2-AS1, ANKRD36, NUP153, ZNF169, GOLIM4, MIR761, PTPN11, MIR3940, TRIM3, ZSCAN22,
MIR4469, LUC7L, RASA2, PRPF38B, TCP11L1, GDF11, RYR3, HSCB, SLC26A6, HS2ST1, CEP350, URB2, PRKAR2A, ARRB2, SNORD77, DBT, C12orf60, CDC73, NAPA-AS1, LRRC40, SLC39A14, SNORA2C, DUSP16, MTOR, SLX4IP,
USP1, JMJD8, RNASEH1, RICTOR, MTND2P28, HYCC2, HNRNPU, FPGT, PRPF18, SCARNA10, WDR12, GYS1, VPS9D1-AS1, C18orf54, SNORD27, GTF2H2C, MIA3, DDB1, VTN, FPGT-TNNI3K, SNORD38B, MAP3K10, GCSH, SNORD46, CORT,
EEF1E1, LRIG2, USP34, CSKMT, FECH, NAA25, HOOK3, BMS1P4, PLCD4, NOL12, SNORD79, RHOT2, DENND5B, RBM12B-AS1, ITPR2, MKRN2, PTBP2, LOC100507131, AHCTF1, MINDY3, VPS33A, TIMM8A, OTULIN, KCNN3, FBXO42,
ENTPD1, NR2C2, CRNKL1, LOC100506548, FKBP14, MRPS25, GNPTG, GPR155, SSX2IP, DGKH, HELB, RFK, CREM, ZKSCAN4, TRIM33, PFKFB3, ZNF121, GUSBP1, LOC100287944, INO80D, SPRTN, EP400P1, C1orf162, GLMN, KIZ,
NKTR, PLEKHM3, SLC39A10, MDN1, TRMT13, TATDN2, ZSCAN26, MINAR1, ZFP91-CNTF, XPC, GNAT2, XPO6, ZNF45, SMIM12, MAK16, DHX34, LOC284009, ST7-OT4, DCAF10, MAP3K20-AS1, ETV3, VPS53, DDX20, NSUN4, HEATR3,
ME2, PRPF38A, SLX1A-SULT1A3, BRAF, ATP2B1, LOC100505716, METTL13, HYAL1, EBLN2, RPS6KC1, MT-TW, JARID2, SNRNP25, YBX1, WAC, SULT1A3, POLR3C, HEATR1, C1orf52, ZNF271P, GPATCH4, SNORD38A, SCML2, ZNF18, KPNA3,
ATXN7, LSM11, SNORA65, FER, UBE2G1, ESF1, PPP1R12B, IPO9, RBSN, ENTPD7, GAB2, SYAP1, ADAT2, RFXAP, RBBP9, GRIN3B, CDK8, POLR1A, DPH2, BRPF1, TMEM217, LINC00310, ZNF852, TSSK3, GEMIN7,
TENT4B, ADAT1, ITGAL, MFN2, ITPA, DPH3, ARHGAP11B, SDE2, OSBPL11, SDCBP2-AS1, CCDC86, HPS4, PDP2, LHX4, ABCD3, RPL18A, LOC100286925, MRPS18B, SELENOK, GAN, PAQR3, SNORD37, ZNF283, ANGEL2, SNORD43,
TUBE1, BRF2, LOC100129917, GOLGA7, VPS13D, INTS7, UBXN8, ZZZ3, PIPSL, SNORD25, ZSWIM9, ATP6V0B, LOC100147773, LYRM4, MRPS30, SNORA53, LOC100287042, SNORD63, TBC1D24, EAF1, ZNF765, PPP1CC, SNORD86, TIGD1, CNPY4,
PPTC7, TZMP1, ASPM, KLHL11, MIR4775, SYCP3, GTPBP4, NOP2, PROZ, LOC391322, UTP20, WDR91, MTR, TEX28, NOMO3, ZFP91, MTPAP, FAM234B, DAXX, NUP210L, AHCYL1, PEX5, KAT6A, TRMU, ATAD2B,
ONECUT2, SNORA73A, SETD2, TTBK2, CLCC1, PP2D1, CHAC2, ZNF584, COX10, RHCE, MON2, ZNF782, PRDX1, PNPT1, PTP4A1, ABCE1, KLHL18, WDR43, ZFP1, SMCR8, YBX3P1, RSU1, ADORA2A-AS1, MIR1254-1, CDIN1,
ETNK1, SNHG3, BAIAP3, ASB14, CEP83, IDH3B, TNRC6A, TMEM131, RPL39, POLR3B, STKLD1, RTCA, TFRC, FOXJ2, THUMPD3, CYB5D1, CC2D2B, LOC283588, CD320, ZNF445, ARID2, BLOC1S5, UQCRH, ZZEF1, MISFA,
CNST, OSTM1, SPRYD7, JPT2, ANKRD17, MT-TE, SARS1, MKLN1-AS, LHX4-AS1, LIN7B, H2AC15, CNNM3-DT, TSLIG3B, PTPRG, LRRC39, LINC00294, HPX, STT3B, CCDC18, RCOR3, DHDDS, SIRAL2, POGK, SNORD12B, DNAH1,
SNORD65, NKIRAS1, UVSSA, ABHD16B, FKBP4, KLHL27, MIR4461, GATB, LYRM7, ZNF227, NRIP2, CORO7-PAM16, RBAK-RBAKDN, MIGA1, NOP56, THUMPD3-AS1, UBXN2A, MDC1, MIR4315-1, ID3, JAK1, SNORD68, MGC15705, SNORD52, TTC9C,
ZNF322, ZNF281, YY2, ZMYM4, HSDL1, LOC100630918, CCDC77, ZBTB37, SBNO1, NBEAL1, SNORA81, ZNF611, RASGRP1, HYAL3, MED8, MAST2, E2F3, TMEM183A, NSL1, ZNF17, LOC100268168, CEP104, PDSS1, LINC00339, CPSF7,
LINC00852, NSD3, SLC9A5, HNRNPR, ENTPD5, ITGB3BP, SLC7A6OS, PUS7L, CEP57L1, CLDN20, SNAPC3, GRK4, SKA1, NAA20, DNAJC25, LINC01560, COX7A1, WDPCP, GPATCH3, NBPF11, CHPT1, FANCB, SNORD17
